Gene list: excretory gland cell(WBbt:0005776)
Species: Caenorhabditis elegans
Database: WormEnrichr library Anatomic Associations WormBase 2018
Set type: genes associated with an anatomical structure

Genes (25):
- acn-1 (Inactive angiotensin-converting enzyme-related protein)
- C06G1.1 (Lipid-binding serum glycoprotein C-terminal domain-containing protein)
- lim-6 (LIM/homeobox protein lim-6)
- nhr-58 (Nuclear receptor domain-containing protein)
- nhr-57 (Nuclear hormone receptor family member nhr-57)
- fmo-2 (Flavin-containing monooxygenase)
- ser-2 (G-protein coupled receptors family 1 profile domain-containing protein;Tyramine receptor Ser-2)
- mir-82 (miscRNA)
- nhr-213 (Nuclear Hormone Receptor family;Nuclear hormone receptor family member nhr-213)
- tat-2 (Phospholipid-transporting ATPase)
- ric-19 (Resistance to inhibitors of cholinesterase protein 19)
- wrk-1 (Ig-like domain-containing protein)
- nfm-1 (FERM domain-containing protein)
- fmo-1 (Flavin-containing monooxygenase)
- gcy-12 (Receptor-type guanylate cyclase gcy-12)
- unc-64 (Syntaxin-1A homolog)
- fmo-5 (Flavin-containing monooxygenase)
- gcy-20 (Receptor-type guanylate cyclase gcy-20)
- nhr-156 (Nuclear Hormone Receptor family)
- crt-1 (Calreticulin)
- dop-1 (Dopamine receptor 1)
- nhr-76 (Nuclear hormone receptor family member nhr-76)
- daf-6 (SSD domain-containing protein)
- unc-71 (Disintegrin and metalloproteinase domain-containing protein unc-71)
- bus-18 (Lysophosphatidylinositol acyltransferase 10)
